Transcription factor: ZNF419 (zinc finger protein 419)
Species: Homo sapiens
Database: ChEA3 tissue library, all tissues
Content: genes co-expressed with the factor in samples of this tissue

Co-expressed genes (300):
ZNF793, ZBTB8B, RP5-1000K24.2, HNRNPA1P54, CA5A, C4orf36, ZNF774, TSLIG3C, SAG, CMB9-22P13.1, ZNF26, AC156455.2, SLC35E3, ZBTB25, SHOX, FAM221A, PCDHB1, ZNF835, RP11-307A17.2, RP11-229P13.2, TRIM73, CCDC38, AP4S1, ZBTB8A, GPALPP1,
NPFFR1, AL354828.2, PGBD4, FAM227A, NME7, CTD-2521M24.4, CTB-159G17.3, BTBD7P1, C2orf92, HERC2P8, RP11-15G8.1, HERC2P5, CNR2, ZNF397, HCAR1, ZNF891, RPS6KA5, RP11-111M22.2, C15orf40, TMEM266, MCF2L2, TCF23, ZIC4, MPV17L, RP11-286N22.8,
CSPG4P12, KIF6, CCNB3P1, MARVELD2, TRIM72, C2orf81, ZNF382, ZNF713, RPLP0P2, ZNF70, DMAC2L, KCNG4, DOCK8-AS1, ZNF726, USHBP1, WTIP, ZNF556, SERF1A, CYP3A43, AC073065.3, CACNA1D, ZNF665, SLC9A4, ZC3H8, SPINK9,
MTND4P30, CATSPERG, RNFT2, PDZD7, LRRC74B, RP3-499B10.3, EFCAB11, SPATA17, ZNF506, GRAMD4P3, RSKR, ZNF426, FBXO48, CRYBB2P1, NIFKP4, OPA3, ZNF347, IZUMO2, ZNF527, ZNF829, BCAS4, RPAIN, PCDHA4, ZNF8, TMEM212,
KCNMB1, RP11-617J18.1, ADAMTSL3, KB-1980E6.2, GTF2IRD2, ZNF785, ZNF716, P2RX5-TAX1BP3, OPRD1, IFT22, CCDC27, ZNF557, ATP1A4, CCDC30, TSLIG1, YWHAQP5, C17orf75, TCEANC2, ZNF843, RP11-346I3.2, HINFP, FBXL18, YIPF4, XPNPEP3, RP11-586D19.1,
OR7E94P, MPLKIP, PAAF1, GEMIN6, PDE6A, GNRHR2, AC016712.1, KLHL26, SEC14L6, CACNA1A, MGC2752, ZNF99, C5AR2, PRR19, LRCH3, AP006285.1, AP006285.2, DAND5, F2RL3, ZNF850, ZKSCAN3, TMEM213, RP11-809N15.3, NDUFV3, CTC-543D15.1,
TSSC2, RAD51D, GLB1L3, PKD1L2, RP11-2I17.1, SLC26A8, ZNF788P, PPP5D1P, ZNF568, ZNF674, RP11-473P24.2, RP11-551L14.4, RP11-10O17.1, CMC2, ZNF773, ZNF283, CFAP92, CHST12, CCDC122, MOGAT3, STRC, ZNF814, RILPL1, DISP2, ZBTB20,
ACBD7, VENTXP4, NUGGC, SPIRE2, GABPB2, ALG14, SPATA4, MARVELD3, TMEM105, RPP14, KIR3DX1, AGO3, ZNF566, CTC-281F24.3, PGM5P2, XKR4, NPM1P40, SUZ12P1, GTF2IP7, ASB18, HEMK1, CRX, CRPPA, TMEM192, TFAP4,
FUT2, TTC7B, ADGRD2, MORN3, OLA1P3, CATSPER2, NCMAP, XKR9, TRAPPC2, ASPA, TERB1, CFAP97D1, SLC25A16, RP11-153M7.3, DZANK1, LRRC57, TLCD2, IGHVII-30-43, SLC27A5, LIPH, SPRYD4, MRPS17P1, PLA2G4C, DCDC1, TRMT10B,
LRMDA, LHFPL5, ZNF587, RP11-270M14.1, CEACAM22P, ZNF66, BNIP3P28, PSPN, GPLD1, RHD, ZNG1E, BNIP3P37, GSTO2, CCDC150, ANKS4B, HTN1, CFAP74, PPARA, FBXO27, ZYG11A, ZNF791, ZNF529, MTFMT, DRAXIN, AFMID,
HNRNPA1P40, PDE4C, CDKL5, ZNF431, USP8, CPT1C, RP11-804M7.1, BCDIN3D, ZC3H6, SLC36A2, SHISA9, AC012454.4, RP11-566K19.12, U2AF1L4, PCDHA9, DNAJC18, MAP6, WDPCP, C2CD3, RP11-339B9.1, POLN, GPR82, PEX26, GDPGP1, AC110926.4,
RP11-161H23.10, ZNF442, AC004953.1, MGAT4C, SCLY, AC083899.1, KLHL33, ZNF470, FAAP24, PDE11A, AL645728.1, SCAND2P, C1orf167, PTGES3L, HAP1, AC009967.3, ZNF320, FAM228B, RP5-961K14.2, ZNF445, TOGARAM2, MTHFD2P1, TMEM116, CABP4, HSBP1L1
